Death, Sudden, Cardiac
Homo sapiens, Harmonizome dataset HuGE Navigator Gene-Phenotype Associations

Set type: phenotype
Association: gene-phenotype associations by automated GWAS curation
Measurement: genetic association by text-mining

Genes (119):
- ABO (ABO, alpha 1-3-N-acetylgalactosaminyltransferase and alpha 1-3-galactosyltransferase)
- ACE (angiotensin I converting enzyme)
- ACE2 (angiotensin converting enzyme 2)
- ACSL1 (acyl-CoA synthetase long chain family member 1)
- ACSL3 (acyl-CoA synthetase long chain family member 3)
- ACTC1 (actin alpha cardiac muscle 1)
- ACYP2 (acylphosphatase 2)
- ADRA2B (adrenoceptor alpha 2B)
- ADRA2C (adrenoceptor alpha 2C)
- ADRB1 (adrenoceptor beta 1)
- ADRB2 (adrenoceptor beta 2)
- AGPAT3 (1-acylglycerol-3-phosphate O-acyltransferase 3)
- AGT (angiotensinogen)
- AGTR1 (angiotensin II receptor type 1)
- AGTR2 (angiotensin II receptor type 2)
- AGXT2 (alanine--glyoxylate aminotransferase 2)
- ANK2 (ankyrin 2)
- ANXA5 (annexin A5)
- AP1G2 (adaptor related protein complex 1 subunit gamma 2)
- APOB (apolipoprotein B)
- APOE (apolipoprotein E)
- ATP2A2 (ATPase sarcoplasmic/endoplasmic reticulum Ca2+ transporting 2)
- B4GALNT3 (beta-1,4-N-acetyl-galactosaminyltransferase 3)
- BAZ2B (bromodomain adjacent to zinc finger domain 2B)
- BDKRB2 (bradykinin receptor B2)
- CACNA1C (calcium voltage-gated channel subunit alpha1 C)
- CACNA2D1 (calcium voltage-gated channel auxiliary subunit alpha2delta 1)
- CACNB2 (calcium voltage-gated channel auxiliary subunit beta 2)
- CASQ2 (calsequestrin 2)
- CPB2 (carboxypeptidase B2)
- CSMD2 (CUB and Sushi multiple domains 2)
- CTNNA3 (catenin alpha 3)
- CXADR (CXADR cell adhesion molecule)
- DDAH1 (dimethylarginine dimethylaminohydrolase 1)
- DEGS2 (delta 4-desaturase, sphingolipid 2)
- DSC2 (desmocollin 2)
- DSG2 (desmoglein 2)
- DSP (desmoplakin)
- ESR1 (estrogen receptor 1)
- F2 (coagulation factor II, thrombin)
- F5 (coagulation factor V)
- FBN1 (fibrillin 1)
- FKBP1B (FKBP prolyl isomerase 1B)
- GINS3 (GINS complex subunit 3)
- GNB3 (G protein subunit beta 3)
- GP1BA (glycoprotein Ib platelet subunit alpha)
- GP6 (glycoprotein VI platelet)
- GPC5 (glypican 5)
- GPD1L (glycerol-3-phosphate dehydrogenase 1 like)
- GPR37L1 (G protein-coupled receptor 37 like 1)
- GRIA1 (glutamate ionotropic receptor AMPA type subunit 1)
- GSTA1 (glutathione S-transferase alpha 1)
- GSTM1 (glutathione S-transferase mu 1)
- GSTP1 (glutathione S-transferase pi 1)
- GSTT1 (glutathione S-transferase theta 1)
- HEY2 (hes related family bHLH transcription factor with YRPW motif 2)
- HLA-DQB1 (major histocompatibility complex, class II, DQ beta 1)
- HLA-DRB1 (major histocompatibility complex, class II, DR beta 1)
- HRC (histidine rich calcium binding protein)
- IL18 (interleukin 18)
- ITGA2 (integrin subunit alpha 2)
- ITGB3 (integrin subunit beta 3)
- JUP (junction plakoglobin)
- KCND3 (potassium voltage-gated channel subfamily D member 3)
- KCNE1 (potassium voltage-gated channel subfamily E regulatory subunit 1)
- KCNE2 (potassium voltage-gated channel subfamily E regulatory subunit 2)
- KCNH2 (potassium voltage-gated channel subfamily H member 2)
- KCNJ11 (potassium inwardly rectifying channel subfamily J member 11)
- KCNJ8 (potassium inwardly rectifying channel subfamily J member 8)
- KCNQ1 (potassium voltage-gated channel subfamily Q member 1)
- KCNQ1OT1 (KCNQ1 opposite strand/antisense transcript 1)
- KCTD1 (potassium channel tetramerization domain containing 1)
- KNG1 (kininogen 1)
- LDLR (low density lipoprotein receptor)
- LIG3 (DNA ligase 3)
- LIN9 (lin-9 DREAM MuvB core complex component)
- LIPC (lipase C, hepatic type)
- LITAF (lipopolysaccharide induced TNF factor)
- LPCAT1 (lysophosphatidylcholine acyltransferase 1)
- MBL2 (mannose binding lectin 2)
- MLYCD (malonyl-CoA decarboxylase)
- MMP3 (matrix metallopeptidase 3)
- MYBPC3 (myosin binding protein C3)
- MYH7 (myosin heavy chain 7)
- MYL2 (myosin light chain 2)
- MYL3 (myosin light chain 3)
- NDRG4 (NDRG family member 4)
- NOS1AP (nitric oxide synthase 1 adaptor protein)
- NOS2 (nitric oxide synthase 2)
- NOS3 (nitric oxide synthase 3)
- NRG1 (neuregulin 1)
- PKP2 (plakophilin 2)
- PLN (phospholamban)
- PON1 (paraoxonase 1)
- RAB3GAP1 (RAB3 GTPase activating protein catalytic subunit 1)
- REN (renin)
- RFFL (ring finger and FYVE like domain containing E3 ubiquitin protein ligase)
- RNF207 (ring finger protein 207)
- RYR2 (ryanodine receptor 2)
- SCN10A (sodium voltage-gated channel alpha subunit 10)
- SCN5A (sodium voltage-gated channel alpha subunit 5)
- SERPINE1 (serpin family E member 1)
- SLC25A45 (solute carrier family 25 member 45)
- SLC27A6 (solute carrier family 27 member 6)
- SLC8A1 (solute carrier family 8 member A1)
- SLN (sarcolipin)
- SREBF2 (sterol regulatory element binding transcription factor 2)
- TH (tyrosine hydroxylase)
- THBS2 (thrombospondin 2)
- TLR4 (toll like receptor 4)
- TNNI3 (troponin I3, cardiac type)
- TNNT2 (troponin T2, cardiac type)
- TPM1 (tropomyosin 1)
- TTN (titin)
- USF1 (upstream transcription factor 1)
- VWF (von Willebrand factor)
- ZNF365 (zinc finger protein 365)
- ZNF385B (zinc finger protein 385B)
- ZNF592 (zinc finger protein 592)
